# cytoplasmic vesicle (GO:0031410)

Organism: Danio rerio
Source: FishEnrichr library GO Cellular Component 2018
Set type: genes annotated to a Gene Ontology cellular component

Genes (85):
agfg1a, agfg1b, amot, amotl1, amotl2a, amotl2b, arf6a, bdnf, cav1, cd164, cd164l2, cdc42, cdc42l, cdc42l2, chic2, dnm1a, dnm1b, dnm2a, dnm3a, fcho1, fcho2, flot2a, heatr5a, heatr5b, igf2r,
kif1b, marchf2, mib1, mib2, ngfa, ngfb, ntf3, panx1b, panx2, rab11fip3, rab11fip4a, rab11fip4b, rab13, rab20, rab24, rab3aa, rab3ab, rab3b, rab3c, rab3da, rab3db, rab5aa, rab5ab, rab5b, rab5c,
rab9a, rab9b, rhoaa, rhoab, rhoac, rhoca, rhocb, rhof, rhoga, rhogb, rhogc, rhogd, rhoh, rhoj, rhoq, rhoua, rhoub, rhov, rnd1a, rnd1b, rnd2, rnd3a, rnd3b, sgip1a, sgip1b,
si:ch211-133l11, si:ch211-193k19, si:ch73-215d9, si:dkey-28e7, si:dkey-6b12, slc30a9, snx17, tmem123, trak2, trappc8
